# TG(18:1(11Z)/20:4(5Z,8Z,11Z,14Z)/20:2n6)

Organism: Homo sapiens
Source: Harmonizome dataset HMDB Metabolites of Enzymes
Set type: metabolite
Association: protein-metabolite associations by manual literature curation
Measurement: association by literature curation

Genes (34):
- MTTP (microsomal triglyceride transfer protein)
- CD36 (CD36 molecule (CD36 blood group))
- PLB1 (phospholipase B1)
- APOA4 (apolipoprotein A4)
- APOE (apolipoprotein E)
- CES1 (carboxylesterase 1)
- LIPC (lipase C, hepatic type)
- LPL (lipoprotein lipase)
- PNPLA4 (patatin like domain 4, phospholipase and triacylglycerol lipase)
- LIPF (lipase F, gastric type)
- CPT1B (carnitine palmitoyltransferase 1B)
- MOGAT3 (monoacylglycerol O-acyltransferase 3)
- MGLL (monoglyceride lipase)
- PNLIPRP1 (pancreatic lipase related protein 1)
- CPT1A (carnitine palmitoyltransferase 1A)
- APOB (apolipoprotein B)
- MOGAT2 (monoacylglycerol O-acyltransferase 2)
- LIPG (lipase G, endothelial type)
- APOA5 (apolipoprotein A5)
- APOC3 (apolipoprotein C3)
- PNLIP (pancreatic lipase)
- DGAT1 (diacylglycerol O-acyltransferase 1)
- MOGAT1 (monoacylglycerol O-acyltransferase 1)
- LIPA (lipase A, lysosomal acid type)
- SLC27A1 (solute carrier family 27 member 1)
- CETP (cholesteryl ester transfer protein)
- DGAT2 (diacylglycerol O-acyltransferase 2)
- P4HB (prolyl 4-hydroxylase subunit beta)
- LIPE (lipase E, hormone sensitive type)
- CPT2 (carnitine palmitoyltransferase 2)
- APOA1 (apolipoprotein A1)
- CEL (carboxyl ester lipase)
- PNLIPRP2 (pancreatic lipase related protein 2 (gene/pseudogene))
- PNPLA3 (patatin like domain 3, 1-acylglycerol-3-phosphate O-acyltransferase)

Link: http://www.hmdb.ca/metabolites/HMDB49479
